# ZNF559 (zinc finger protein 559)

Organism: Homo sapiens
Source: DoRothEA, low-confidence levels D and E
Confidence scale: A (highest, curated) to E (lowest, predicted from motifs or co-expression)

Confidence E, positive mode of regulation (122):
- ANKRD29 (ankyrin repeat domain 29)
- CEP43 (centrosomal protein 43)
- MISO1 (mitochondrial inner membrane subdomain organizer 1)
- CZIB (CXXC motif containing zinc binding protein)
- TTC5 (tetratricopeptide repeat domain 5)
- ZDHHC17 (zDHHC palmitoyltransferase 17)
- KPNA5 (karyopherin subunit alpha 5)
- LRRC49 (leucine rich repeat containing 49)
- DMTF1 (cyclin D binding myb like transcription factor 1)
- ZNF251 (zinc finger protein 251)
- ERCC8 (ERCC excision repair 8, CSA ubiquitin ligase complex subunit)
- TTC14 (tetratricopeptide repeat domain 14)
- OGG1 (8-oxoguanine DNA glycosylase)
- ZC2HC1A (zinc finger C2HC-type containing 1A)
- TMOD2 (tropomodulin 2)
- ZNF283 (zinc finger protein 283)
- SLC38A6 (solute carrier family 38 member 6)
- ZNF83 (zinc finger protein 83)
- TMEM42 (transmembrane protein 42)
- ZFP62 (ZFP62 zinc finger protein)
- ZNF875 (zinc finger protein 875)
- KMT5B (lysine methyltransferase 5B)
- ZNF135 (zinc finger protein 135)
- MKS1 (MKS transition zone complex subunit 1)
- DYNC2LI1 (dynein cytoplasmic 2 light intermediate chain 1)
- EFCAB7 (EF-hand calcium binding domain 7)
- RHOJ (ras homolog family member J)
- ZNF549 (zinc finger protein 549)
- ZNF248 (zinc finger protein 248)
- NAB1 (NGFI-A binding protein 1)
- ZNF577 (zinc finger protein 577)
- POLI (DNA polymerase iota)
- PIP4K2B (phosphatidylinositol-5-phosphate 4-kinase type 2 beta)
- ZNF32 (zinc finger protein 32)
- FANCL (FA complementation group L)
- CEP78 (centrosomal protein 78)
- TIA1 (TIA1 cytotoxic granule associated RNA binding protein)
- SMIM8 (small integral membrane protein 8)
- CHIC1 (cysteine rich hydrophobic domain 1)
- SLC35A1 (solute carrier family 35 member A1)
- CEP120 (centrosomal protein 120)
- PRTFDC1 (phosphoribosyl transferase domain containing 1)
- MEOX2 (mesenchyme homeobox 2)
- ZNF329 (zinc finger protein 329)
- TERF1 (telomeric repeat binding factor 1)
- DDX60L (DExD/H-box 60 like)
- VPS36 (vacuolar protein sorting 36 homolog)
- LIPT1 (lipoyltransferase 1)
- SETDB2 (SET domain bifurcated histone lysine methyltransferase 2)
- PHF11 (PHD finger protein 11)
- APOBEC3G (apolipoprotein B mRNA editing enzyme catalytic subunit 3G)
- ZSCAN30 (zinc finger and SCAN domain containing 30)
- SENP6 (SUMO specific peptidase 6)
- ZNF582 (zinc finger protein 582)
- POU6F1 (POU class 6 homeobox 1)
- B3GALNT1 (beta-1,3-N-acetylgalactosaminyltransferase 1 (Globoside blood group))
- KRABD4 (KRAB domain containing 4)
- RFXAP (regulatory factor X associated protein)
- TMEM8B (transmembrane protein 8B)
- ZNF30 (zinc finger protein 30)
- DDX60 (DExD/H-box helicase 60)
- PMS1 (PMS1 homolog 1, mismatch repair system component)
- ZNF781 (zinc finger protein 781 (pseudogene))
- RBM5 (RNA binding motif protein 5)
- ZNF302 (zinc finger protein 302)
- TMEM218 (transmembrane protein 218)
- CDC16 (cell division cycle 16)
- OSGEPL1 (O-sialoglycoprotein endopeptidase like 1)
- ZNF226 (zinc finger protein 226)
- CUBN (cubilin)
- DUT (deoxyuridine triphosphatase)
- ZFP28 (ZFP28 zinc finger protein)
- ZNF10 (zinc finger protein 10)
- THOC1 (THO complex subunit 1)
- ZBED5 (zinc finger BED-type containing 5)
- CEP89 (centrosomal protein 89)
- ZFP90 (ZFP90 zinc finger protein)
- ZNF84 (zinc finger protein 84)
- ZNF280D (zinc finger protein 280D)
- AFAP1L2 (actin filament associated protein 1 like 2)
- CTPS2 (CTP synthase 2)
- GPALPP1 (GPALPP motifs containing 1)
- ZFP2 (ZFP2 zinc finger protein)
- ZNF512 (zinc finger protein 512)
- RIC8B (RIC8 guanine nucleotide exchange factor B)
- ORC4 (origin recognition complex subunit 4)
- TDRP (testis development related protein)
- ARMC2 (armadillo repeat containing 2)
- HEMK2 (HemK methyltransferase 2, ETF1 glutamine and histone H4 lysine)
- SAMD9L (sterile alpha motif domain containing 9 like)
- ZFP14 (ZFP14 zinc finger protein)
- MTBP (MDM2 binding protein)
- RAB28 (RAB28, member RAS oncogene family)
- IFIH1 (interferon induced with helicase C domain 1)
- ZNF404 (zinc finger protein 404)
- ZNF518A (zinc finger protein 518A)
- SEC22A (SEC22 homolog A, vesicle trafficking protein)
- METTL25 (methyltransferase like 25)
- PPP1R21 (protein phosphatase 1 regulatory subunit 21)
- IFIT1 (interferon induced protein with tetratricopeptide repeats 1)
- ZNF235 (zinc finger protein 235)
- CEP290 (centrosomal protein 290)
- RBM4B (RNA binding motif protein 4B)
- TCF4 (transcription factor 4)
- ANKAR (ankyrin and armadillo repeat containing)
- TDRD3 (tudor domain containing 3)
- RBM22 (RNA binding motif protein 22)
- C2CD5 (C2 calcium dependent domain containing 5)
- ZNF140 (zinc finger protein 140)
- ZSCAN26 (zinc finger and SCAN domain containing 26)
- CCDC30 (coiled-coil domain containing 30)
- SERP2 (stress associated endoplasmic reticulum protein family member 2)
- FRA10AC1 (FRA10A associated CGG repeat 1)
- ZNF529 (zinc finger protein 529)
- RCBTB2 (RCC1 and BTB domain containing protein 2)
- KLHDC1 (kelch domain containing 1)
- ITFG2 (integrin alpha FG-GAP repeat containing 2)
- FAM111A (FAM111 trypsin like peptidase A)
- ZNF527 (zinc finger protein 527)
- JAM2 (junctional adhesion molecule 2)
- AP4B1 (adaptor related protein complex 4 subunit beta 1)
- TAS2R14 (taste 2 receptor member 14)
